# trichodontoosseous syndrome

Organism: Homo sapiens
Source: Alliance of Genome Resources disease annotations
Evidence codes: IAGP association of genotype and phenotype

A syndrome characterized by curly kinky hair at birth, enamel hypoplasia, taurodontism, thickening of cortical bones and variable expression of craniofacial morphology that has material basis in heterozygous mutation in the DLX3 gene on chromosome 17q21.33.

Associated genes (1):
- DLX3 (distal-less homeobox 3): implicated, IAGP

Identifier: DOID:0111565
Synonyms: TDO; TDO syndrome; tricho-dento-osseous syndrome
Parent terms: is a autosomal dominant disease; is a syndrome; is a hair disease; is a dental enamel hypoplasia; is a Craniofacial Abnormalities
